# cellular response to cAMP

Organism: Xenopus tropicalis
Source: Gene Ontology annotations
Aspect: biological process
Evidence codes: IBA biological aspect of ancestor

Any process that results in a change in state or activity of a cell (in terms of movement, secretion, enzyme production, gene expression, etc.) as a result of a cAMP (cyclic AMP, adenosine 3',5'-cyclophosphate) stimulus.

Genes annotated directly: involved in, IBA (5):
- crtc1 (CREB regulated transcription coactivator 1)
- crtc2 (CREB regulated transcription coactivator 2)
- crtc3 (CREB regulated transcription coactivator 3)
- rap1a (RAP1A, member of RAS oncogene family)
- rap1b (RAP1B, member of RAS oncogene family)

Identifier: GO:0071320
Synonyms: cellular response to 3',5' cAMP; cellular response to 3',5'-cAMP; cellular response to adenosine 3',5'-cyclophosphate; cellular response to cyclic AMP
Parent terms: is a response to cAMP; is a cellular response to nitrogen compound; is a cellular response to oxygen-containing compound
